Organism: Homo sapiens
Source: Rat Genome Database disease ontology annotations
Evidence codes: EXP inferred from experiment; IAGP association of genotype and phenotype

Genes annotated directly (2):
- LRP6 (LDL receptor related protein 6): EXP from CTD; IAGP from OMIM; IAGP from ClinVar PMID:23703864; 1 more
- CAD (carbamoyl-phosphate synthetase 2, aspartate transcarbamylase, and dihydroorotase): IAGP from ClinVar PMID:25741868

Disease: Coronary Artery Disease, Autosomal Dominant 2
Identifier: DOID:9002374
Synonyms: ADCAD2
Parent terms: is a coronary artery disease; is a myocardial infarction
